Organism: Xenopus tropicalis
Source: Gene Ontology annotations
Aspect: cellular component
Evidence codes: IBA biological aspect of ancestor; IEA electronic annotation

Genes annotated directly (2):
- dgcr8: part of, IEA; IBA
- drosha (drosha ribonuclease type III): part of, IBA

GO term: microprocessor complex
A protein complex that binds to heme and to pri-miRNAs, and is required for the formation of a pre-microRNA (pre-miRNA), the initial step of microRNA (miRNA) biogenesis. The complex is composed of the double-stranded-RNA-specific RNase Drosha (also called RNASEN) and the RNA-binding protein DGCR8 (heme-free or heme-bound forms). Within the complex, DGCR8 function as a molecular anchor necessary for the recognition of pri-miRNA at dsRNA-ssRNA junction and directs RNASEN/Drosha to cleave the 3' and 5' strands of a stem-loop to release hairpin-shaped pre-miRNAs.
Identifier: GO:0070877
Parent terms: is a nuclear protein-containing complex; is a ribonuclease III complex
